# Protein Localization to Perinuclear Region of Cytoplasm (GO:1905719)

Organism: Homo sapiens
Source: Enrichr library GO Biological Process 2026
Set type: genes annotated to a Gene Ontology biological process
Resource: http://www.geneontology.org/

Genes (9):
- AKTIP (AKT interacting protein)
- FHIP1A (FHF complex subunit HOOK interacting protein 1A)
- FHIP1B (FHF complex subunit HOOK interacting protein 1B)
- HOOK1 (hook microtubule tethering protein 1)
- HOOK2 (hook microtubule tethering protein 2)
- HOOK3 (hook microtubule tethering protein 3)
- RNF26 (ring finger protein 26)
- SEPTIN14 (septin 14)
- SQSTM1 (sequestosome 1)
